Organism: Macaca mulatta
Source: Gene Ontology annotations
Aspect: molecular function
Evidence codes: IEA electronic annotation

Genes annotated directly: enables, IEA (6):
TAF7 RXRA SNW1 TAF11 MED1 TOB2

GO term: nuclear vitamin D receptor binding
Binding to a nuclear vitamin D receptor, a nuclear receptor that mediates the action of vitamin D by binding DNA and controlling the transcription of hormone-sensitive genes.
Identifier: GO:0042809
Synonyms: VDR binding
Parent terms: is a nuclear receptor binding
